# Muir-Torre syndrome

Organism: Homo sapiens
Source: Rat Genome Database disease ontology annotations
Evidence codes: EXP inferred from experiment; IAGP association of genotype and phenotype; ISS sequence or structural similarity

A Lynch syndrome that is characterized by a propensity to develop cancers of the gastrointestinal tract, genitourinary tract, and skin that has material basis in mutations in DNA mismatch repair genes.

Genes annotated directly (3):
- MSH2 (mutS homolog 2): EXP from CTD; IAGP from ClinVar; IAGP from OMIM; 18 more
- FHIT (fragile histidine triad diadenosine triphosphatase): ISS from MouseDO
- MLH1 (mutL homolog 1): EXP from CTD; IAGP from ClinVar; IAGP from OMIM; 24 more

Identifier: DOID:0050465
Synonyms: CUTANEOUS SEBACEOUS NEOPLASMS AND KERATOACANTHOMAS, MULTIPLE, WITH GASTROINTESTINAL AND OTHER CARCINOMAS; MRTES; Muir-Torré syndrome
Parent terms: is a hereditary nonpolyposis colorectal cancer type 2; is a sebaceous gland neoplasm; is a Genetic Skin Diseases
